Organism: Saccharomyces cerevisiae S288C
Source: Saccharomyces Genome Database phenotype annotations

Genes whose perturbation gives this phenotype (151):
- ACO2: null, systematic mutation set PMID:27693354
- ADE17: null, systematic mutation set PMID:27693354
- AFT1 (DNA-binding transcription factor AFT1): null, systematic mutation set PMID:27693354
- AIM29: null, systematic mutation set PMID:27693354
- ALT1: null, systematic mutation set PMID:27693354
- ARC1: null, systematic mutation set PMID:27693354
- ARG56: reduction of function, classical genetics PMID:35543513
- ARG81: null, systematic mutation set PMID:27693354
- ARO8 (bifunctional 2-aminoadipate transaminase/aromatic-amino-acid:2-oxoglutarate transaminase): null, systematic mutation set PMID:27693354
- ARP8: null, systematic mutation set PMID:27693354
- ASF1: null, systematic mutation set PMID:27693354
- ATG12: null, systematic mutation set PMID:27693354
- BCH2: null, systematic mutation set PMID:27693354
- BEM4: null, systematic mutation set PMID:27693354
- BRE5: null, systematic mutation set PMID:27693354
- BUD27: null, systematic mutation set PMID:27693354
- BUD28: null, systematic mutation set PMID:27693354
- BUD30: null, systematic mutation set PMID:27693354
- CAR1: null, classical genetics, nitrogen starvation, mobilization of vacuolar arginine and corresponding depletion of intracellular stocks in response to PMID:32776922
- CGI121: null, systematic mutation set PMID:27693354
- COA4: null, systematic mutation set PMID:27693354
- CSE2: null, systematic mutation set PMID:27693354
- CSM3: null, systematic mutation set PMID:27693354
- CSR2: null, systematic mutation set PMID:27693354
- CYC2: null, systematic mutation set PMID:27693354
- DCC1 (Dcc1p): null, systematic mutation set PMID:27693354
- DEG1: null, systematic mutation set PMID:27693354
- DIA2: null, systematic mutation set PMID:27693354
- DIG2: null, systematic mutation set PMID:27693354
- DOT6: null, systematic mutation set PMID:27693354
- DPB4 (DNA polymerase epsilon noncatalytic subunit): null, systematic mutation set PMID:27693354
- ECM11: null, systematic mutation set PMID:27693354
- ELP2: null, systematic mutation set PMID:27693354
- ELP3: null, systematic mutation set PMID:27693354
- ELP4: null, systematic mutation set PMID:27693354
- ELP6: null, systematic mutation set PMID:27693354
- FSF1: null, systematic mutation set PMID:27693354
- FUR4: null, systematic mutation set PMID:27693354
- GAP1: null, systematic mutation set PMID:27693354
- GAT2: null, systematic mutation set PMID:27693354
- GCN3: null, systematic mutation set PMID:27693354
- GDT1: null, systematic mutation set PMID:27693354
- GET1: null, systematic mutation set PMID:27693354
- GON7: null, systematic mutation set PMID:27693354
- GPP1: null, systematic mutation set PMID:27693354
- GPX2 (glutathione peroxidase GPX2): null, systematic mutation set PMID:27693354
- GSR1: null, systematic mutation set PMID:27693354
- HBN1: null, systematic mutation set PMID:27693354
- HEM25: null, systematic mutation set PMID:27693354
- HHY1: null, systematic mutation set PMID:27693354
- ICS3: null, systematic mutation set PMID:27693354
- IES6: null, systematic mutation set PMID:27693354
- IKI1: null, systematic mutation set PMID:27693354
- IKI3: null, systematic mutation set PMID:27693354
- ILV6: null, systematic mutation set PMID:27693354
- INA17: null, systematic mutation set PMID:27693354
- INO1 (inositol-3-phosphate synthase INO1): null, systematic mutation set PMID:27693354
- IPK1: null, systematic mutation set PMID:27693354
- KTI11: null, systematic mutation set PMID:27693354
- KTR4: null, systematic mutation set PMID:27693354
- LEU3: null, systematic mutation set PMID:27693354
- LEU4: null, systematic mutation set PMID:27693354
- LOC1: null, systematic mutation set PMID:27693354
- LOS1: null, systematic mutation set PMID:27693354
- LRP1: null, systematic mutation set PMID:27693354
- LSM7: null, systematic mutation set PMID:27693354
- LYS14: null, systematic mutation set PMID:27693354
- LYS20: null, systematic mutation set PMID:27693354
- MCK1: null, systematic mutation set PMID:27693354
- MDM32: null, systematic mutation set PMID:27693354
- MET2: null, systematic mutation set PMID:27693354
- MNN2: null, systematic mutation set PMID:27693354
- MPC2 (mitochondrial pyruvate carrier): null, systematic mutation set PMID:27693354
- MRC1: null, systematic mutation set PMID:27693354
- MRPS5: null, systematic mutation set PMID:27693354
- NCS2: null, systematic mutation set PMID:27693354
- NCS6: null, systematic mutation set PMID:27693354
- NPR1: null, systematic mutation set PMID:27693354
- NPR3: null, systematic mutation set PMID:27693354
- OAC1: null, systematic mutation set PMID:27693354
- PBS2: null, systematic mutation set PMID:27693354
- PEP7: null, systematic mutation set PMID:27693354
- PHO2: null, systematic mutation set PMID:27693354
- PML39: null, systematic mutation set PMID:27693354
- PMR1: null, systematic mutation set PMID:27693354
- PRS3 (ribose phosphate diphosphokinase subunit PRS3): null, systematic mutation set PMID:27693354
- PXP2: null, systematic mutation set PMID:27693354
- RAD33: null, systematic mutation set PMID:27693354
- RAD50: null, systematic mutation set PMID:27693354
- RAD51: null, systematic mutation set PMID:27693354
- RIT1: null, systematic mutation set PMID:27693354
- ROT2: null, systematic mutation set PMID:27693354
- RPL12A: null, systematic mutation set PMID:27693354
- RPL13B: null, systematic mutation set PMID:27693354
- RPL17B: null, systematic mutation set PMID:27693354
- RPL19A: null, systematic mutation set PMID:27693354
- RPL34B: null, systematic mutation set PMID:27693354
- RPL6B: null, systematic mutation set PMID:27693354
- RPL7A: null, systematic mutation set PMID:27693354
- RPP1B: null, systematic mutation set PMID:27693354
- RPS8A: null, systematic mutation set PMID:27693354
- RTG2: null, systematic mutation set PMID:27693354
- SBE2 (Sbe2p): null, systematic mutation set PMID:27693354
- SCH9 (serine/threonine protein kinase SCH9): null, systematic mutation set PMID:27693354
- SIC1: null, systematic mutation set PMID:27693354
- SIT4: null, systematic mutation set PMID:27693354
- SKP2: null, systematic mutation set PMID:27693354
- SLX1: null, systematic mutation set PMID:27693354
- SPC2: null, systematic mutation set PMID:27693354
- SPT3: null, systematic mutation set PMID:27693354
- SSA2: null, systematic mutation set PMID:27693354
- SSN2: null, systematic mutation set PMID:27693354
- STE23: null, systematic mutation set PMID:27693354
- SWA2: null, systematic mutation set PMID:27693354
- SWC5: null, systematic mutation set PMID:27693354
- SWC7: null, systematic mutation set PMID:27693354
- SWI6 (transcriptional regulator SWI6): null, systematic mutation set PMID:27693354
- TAF14: null, systematic mutation set PMID:27693354
- TAL1: null, systematic mutation set PMID:27693354
- TMA108: null, systematic mutation set PMID:27693354
- TOP3: null, systematic mutation set PMID:27693354
- TPN1: null, systematic mutation set PMID:27693354
- TRM1: null, systematic mutation set PMID:27693354
- TRM10: null, systematic mutation set PMID:27693354
- TRM7: null, systematic mutation set PMID:27693354
- TRM9: null, systematic mutation set PMID:27693354
- TSA1: null, systematic mutation set PMID:27693354
- UBA4: null, systematic mutation set PMID:27693354
- UBP3: null, systematic mutation set PMID:27693354
- UGA3: null, classical genetics, YNB proline (10mM), significant increase in the intracellular content (μmol) of arginine per gram of dry cell weight rel PMID:40556772
- UIP5: null, systematic mutation set PMID:27693354
- URE2: null, systematic mutation set PMID:27693354
- URM1: null, systematic mutation set PMID:27693354
- YAR1: null, systematic mutation set PMID:27693354
- YBR225W: null, systematic mutation set PMID:27693354
- YCL021W-A (uncharacterized protein): null, systematic mutation set PMID:27693354
- YDJ1: null, systematic mutation set PMID:27693354
- YDL118W: null, systematic mutation set PMID:27693354
- YGL007C-A: null, systematic mutation set PMID:27693354
- YGL041C-B: null, systematic mutation set PMID:27693354
- YLR334C: null, systematic mutation set PMID:27693354
- YLR365W: null, systematic mutation set PMID:27693354
- YML099W-A: null, systematic mutation set PMID:27693354
- YNL067W-A: null, systematic mutation set PMID:27693354
- YNL109W: null, systematic mutation set PMID:27693354
- YNL120C: null, systematic mutation set PMID:27693354
- YNL226W: null, systematic mutation set PMID:27693354
- YOL107W (uncharacterized protein): null, systematic mutation set PMID:27693354
- YOR325W: null, systematic mutation set PMID:27693354
- YPL080C: null, systematic mutation set PMID:27693354
- YPQ2: null, systematic mutation set PMID:27693354; null, classical genetics, nitrogen starvation, mobilization of vacuolar arginine and corresponding depletion of intracellular stocks in response to PMID:32776922

Phenotype: chemical compound accumulation: increased (arginine)
Parent terms: is a chemical compound accumulation: increased
